Organism: Homo sapiens
Source: Enrichr library MAGMA Drugs and Diseases
Set type: genes mapped to variants associated with a trait
Resource: https://github.com/nybell/drugsets/tree/main/DATA/GENESETS

Genes (15):
- CDKN2A (cyclin dependent kinase inhibitor 2A)
- CTNNB1 (catenin beta 1)
- CYP19A1 (cytochrome P450 family 19 subfamily A member 1)
- CYP1B1 (cytochrome P450 family 1 subfamily B member 1)
- CYP2A6 (cytochrome P450 family 2 subfamily A member 6)
- CYP3A4 (cytochrome P450 family 3 subfamily A member 4)
- ERBB2 (erb-b2 receptor tyrosine kinase 2)
- ESR1 (estrogen receptor 1)
- ESR2 (estrogen receptor 2)
- KMT2C (lysine methyltransferase 2C)
- MMP2 (matrix metallopeptidase 2)
- PGR (progesterone receptor)
- PIK3CA (phosphatidylinositol-4,5-bisphosphate 3-kinase catalytic subunit alpha)
- TNFRSF11B (TNF receptor superfamily member 11b)
- TNFSF11 (TNF superfamily member 11)

Set: Letrozole
